Organism: Homo sapiens
Source: ChEA3 tissue library, colon
Content: genes co-expressed with the factor in samples of this tissue

Co-expressed genes (300):
REST ZNF292 WAPL ZNF644 UBR1 RNF169 SP3 PHIP ZNF451 ZFX PBRM1 MAN1A2 ARHGAP5 ZNF800 ZNF654 ZNF484 MLH3 PTPN4 ERCC6L2 NBAS CEP350 ATF2 FNIP1 ATRX PPP6R3
RO60 UBR3 ZNF460 ZZZ3 ZNF510 HECTD1 PHF3 DCUN1D1 CWF19L2 LNPEP STAU2 MIS18BP1 RB1CC1 VPS50 APPL1 PTAR1 CUL5 CCDC186 RLIM ARL5A PCM1 CHM ZBED6 TRIM33 TBL1XR1
BDP1 SNX13 ERCC6 DNAJB14 MGA USP45 ARID2 TRIP11 ZBTB41 NBEAL1 CEP192 RIF1 SRFBP1 LTN1 LIN7C NAA35 WRN SCAF8 APC RABGAP1 CRYBG3 MYO9A MKLN1 ADAM10 ZNF124
TBK1 PRPF40A CENPC MTR SUDS3 WASHC4 KDM7A ESCO1 CAND1 STAG1 BBX MSH3 ZNF852 FAM133B DPP8 FBXO28 SNX14 RHOT1 YES1 ZMYM1 TTC21B ASCC3 BTBD7 UBE3A BLTP1
PLCG2 NAA30 DMXL1 DDX6 ZFYVE16 AQR TDRD3 MORC3 SMARCAD1 ATAD2B ZNF407 MED23 RANBP2 DICER1 ANKRD13C SCAPER PRR14L KLHL28 SFMBT1 RALGAPA1 RAPGEF6 SLF1 MED13 RSBN1 PDS5B
BIRC6 AP4E1 N4BP2 BRAF ALMS1 KIAA1143 VCPIP1 BARD1 USP47 VPS41 TRAPPC8 PPP4R3A EXOC5 SETX ERGIC2 ZNF138 SACK1B ATP7A ATL3 ATR NHLRC2 EEA1 TRNT1 TNKS PRKCI
DIAPH2 LMBRD2 CAPN7 XRN1 ARAP2 RAB33B LRBA MFAP3 DCAF17 ZBTB1 COG5 RBM41 CCSER1 NEMF VWA8 TSGA10 SLK TTC3 NUFIP2 GOLGA4 MRPS30 ZNF106 MPHOSPH9 SF3B1 ZFYVE9
SUZ12 GPATCH2 ERBIN OPA1 PLLP RAD50 CEP120 TASOR MTREX CHD9 RBM15 CHD1 H4C3 TRIM23 BAZ2B RLF ZNF776 NAALADL2 ASH1L SMARCA5 ACTR8 VPS13C PIK3C2A UBA6 NBN
UFL1 AKAP11 RP11-449H3.3 STX17 DEK CEP152 TULP4 CCNT1 AFF4 CDK13 HEATR1 PDIK1L ANKRD26 SMC5 RC3H2 TMX1 AC096949.1 KDM5A ARID4B PIBF1 CLASP2 GAPVD1 DENND4C FAM185A ATP11B
ACAP2 GOLGB1 ARHGEF12 NCOA2 TPR PALB2 CEP295 FHIP1A MARCHF7 FAM185BP NIPBL BTBD1 DCUN1D4 RPS6KC1 MTMR8 B3GALNT2 KIF5B DHX36 ITCH SLX4IP BROX CDKAL1 CEP57 PURA NF1
VPS8 ZNF252P ZRANB3 SLF2 AL109923.1 PDS5A LRRC40 PEX1 PUM1 LCOR APLF PANK3 ZNF780B BLOC1S5 LRP6 CCDC91 DNAJC13 DCAF10 CNOT1 INVS CEP97 SMAD5 ANKRD17 TRPM7 MIB1
EXOC4 LARP1B CDC73 KNL1 ZNF721 WDR36 ZNF627 FBXL4 TUT7 CDK19 TRAF6 PATJ ZYG11B RICTOR CENPE CLOCK SAMD8 H1-4 TRIP12 ADAT1 RUFY2 MAN2A1 RAB3GAP2 THAP5 PPP1R9A

Transcription factor: ZNF148 (zinc finger protein 148)
